adenosylhomocysteinase activity
Aspergillus nidulans FGSC A4, Gene Ontology annotations

Catalysis of the reaction: S-adenosyl-L-homocysteine + H2O = adenosine + L-homocysteine.

Identifier: GO:0004013
Parent terms: is a hydrolase activity, acting on carbon-sulfur bonds
Aspect: molecular function
Evidence codes: IBA biological aspect of ancestor; IEA electronic annotation

Genes annotated directly (1):
- ANIA_01263 (adenosylhomocysteinase): enables, IBA; IEA
